Organism: Homo sapiens
Source: Human Phenotype Ontology gene annotations

Genes with this phenotype in their diseases (1):
- ZNF141 (zinc finger protein 141): polydactyly, postaxial, type A6 (OMIM:615226, 4/4)

Phenotype: Broad phalanges of the 5th finger
Increased width of the phalanges of the 5th finger.
Identifier: HP:0009374
Synonyms: Broad little finger bones; Broad pinkie finger bones; Broad pinky finger bones
Parent terms: is a Abnormal 5th finger phalanx morphology; is a Broad phalanges of the hand
